Compound: IODOPHTHALEIN
Species: Homo sapiens
Database: Probes & Drugs

Targets (16):
- ALOX12 (arachidonate 12-lipoxygenase, 12S type): biochemical pActivity 4.95
- AMPC: biochemical pActivity 5.52
- BLA: biochemical pActivity 5.47
- BLM (BLM RecQ like helicase): biochemical pActivity 4.62
- CTRB1 (chymotrypsinogen B1): biochemical pActivity 4.96
- CTRC (chymotrypsin C): biochemical pActivity 4.96
- DHFR (dihydrofolate reductase): biochemical pActivity 4.7
- FFP: biochemical pActivity 4.45
- HPGD (15-hydroxyprostaglandin dehydrogenase): biochemical pActivity 4.95
- KMT2A (lysine methyltransferase 2A): biochemical pActivity 4.9
- MAPT (microtubule associated protein tau): biochemical pActivity 4.9
- MDH2 (malate dehydrogenase 2): biochemical pActivity 4.6
- MEN1 (menin 1): biochemical pActivity 4.9
- RECQL (RecQ like helicase): biochemical pActivity 5.05
- RORC (RAR related orphan receptor C): biochemical pActivity 4.45
- THRB (thyroid hormone receptor beta): biochemical pActivity 4.3
